normal vegetative growth on papuamide B
Schizosaccharomyces pombe, PomBase single-locus phenotype annotations

A phenotype in which vegetative cell population growth is normal (i.e. indistinguishable from wild type) in a medium containing papuamide B.

Identifier: FYPO:0004182
Synonyms: normal vegetative cell population growth in presence of papuamide B; normal vegetative cell population growth on papuamide B
Parent terms: is a normal vegetative cell population growth

Genes whose perturbation gives this phenotype (1):
- prm1 (conjugation protein Prm1): prm1delta (deletion, cell growth assay) PMID:24514900
